Transcription factor: NKX2-4 (NK2 homeobox 4)
Species: Homo sapiens
Database: ChEA3 tissue library, upper GI
Content: genes co-expressed with the factor in samples of this tissue

Co-expressed genes (300):
AC018892.3 EDDM3A PIGPP2 RP11-1348G14.7 FAM27E2 LINC03043 MTNR1A RP11-474C8.5 FGF17 RP11-289I10.2 THAP12P6 CTC-281F24.2 ETF1P1 CFAP141 RP1-161N10.1 MTND5P5 XXBAC-BPG32J3.22 NATP CDKL4 PRR9 TRIM51 LCNL1 RPL12P34 DNAJC19P5 BANF1P1
HNRNPA1P57 RPS15P9 CACYBPP1 SERPINE3 CLEC18C RP3-418A9.3 GNAZ CA10 DDX11L9 RPL23AP21 RP11-178C3.1 RPL10P3 CPLX1 RPL21P40 RNF212B RP1-102G20.2 PTH2 HPX CCDC154 RP11-777J24.1 HRK NEURL3 C3orf49 MUC15 CHD5
KSR2 NANOGP1 ANKRD24 RP11-296O14.2 CELF4 RPL21P65 CCDC83 PRKCB FAM133A DGKK KRTDAP RPL12P20 RP11-569D9.5 ODAD3 STAC RIPPLY2 CDH4 RNF208 RP11-643G16.4 CIROZ GNRHR MYT1 SEMA5B GNAL PXYLP1
APC2 TENM2 EEF1DP2 HGH1 FTH1P12 GRID1 PPP1R3F GDPD3 BTLA RPL32P29 NSFP1 SH3GL2 COG4 NLGN2 MOV10L1 USP11 BZW1P2 RFPL1 POU4F1 SHANK1 DCC LIN28B MANEAL PCMT1 NTRK3
SRCIN1 CYP3A7-CYP3A51P RPSAP40 NSG1 CR392000.1 RPL30P11 SHC4 LLNLF-187D8.1 NPB NPM1P21 AMMECR1 SSX3 FAM177A1 ST6GAL2 KIF1A RAMP1 DGKI RP4-809F18.1 PRM3 CTA-963H5.5 GOLGA6L7 FGD6 PAM HNRNPCP7 RPL23AP35
MYT1L ERICH5 ZFP30 Z95704.3 PWWP2A CSDC2 CYP2T1P SERF1B GPR19 VHL CUX2P1 TMEM164 TRIM77 PRAMEF11 RP11-745I13.1 RPL10P1 SPATA31A7 RP11-195C7.3 PIBF1 RP11-414C16.1 ASCL3 NDUFA12P1 RPS20P23 PABPC1P5 RP11-543F8.3
RP11-369K17.2 PCMTD1P3 GSTA12P EIF4A2P5 AC140725.7 OR5AK4P OR4C14P OR9H1 GNAT3 RP11-122L4.2 GRK1 OR5AQ1P RP11-536C10.26 RPL36AP55 ZNRF3 AC010468.3 RP11-529O20.2 ASB10 RP11-108K3.5 RP11-678G14.6 MTCO2P23 CARS1P2 PPP1R26P4 ZNF736P1Y ANKS1B
FAM86DP C19orf81 RP5-837O21.2 PRDX4P1 VN1R93P MTND6P7 EPHA5 RP5-1046G13.2 TTC39CP1 OR2G3 RP11-533K11.1 OR2G1P RP11-490P13.2 RP11-325K19.6 RP11-377H23.1 RP11-98D18.7 FGF4 RP11-366M4.6 RP11-3K24.2 MUCL1 SZRD1 RAD23BP3 AC006028.11 PATE3 ASIC2
IL2 AC018755.16 ATP5MC1P3 QRICH2 MTNR1B STSP1 SDCCAG8 YY1P1 SLC17A6 RNASE9 RP11-343B5.1 C14orf132 LEMD1 AC004854.5 PCDHA13 SP140L BTF3P14 PPHLN1 CYP2C8 MTND6P15 HMGN1P32 PLCZ1 HSPE1P19 RP11-415H23.4 BRDTP1
PFKFB1 RP11-126O22.8 PDCD5P1 RP5-933K21.2 ASIC3 RP11-169D4.3 SALL4P7 JPH3 CRIP2 PAICSP3 NWD2 RP11-572H4.1 CRIPTOP4 RP11-1017G21.3 KCNJ18 RUFY3 RP11-81A1.8 CYP4X1 CTD-2533K21.2 BBC3 FRG2IP NOX5 WIZP1 PSIP1 GPR27
SLC25A1P4 CDY5P CDY9P AC062016.3 IGHVII-26-2 SPINT3 STXBP1 AL645728.1 RP11-1079J22.1 CASKP1 OR10T1P CNTNAP3 RP11-295H24.3 RET PODXL2 ORC4 RP11-1023L17.1 PHB1P11 RP1-199H16.6 RDM1 RP11-334L9.1 ZNF473 RP11-74K11.1 LINC03042 RPL39P29
CTD-2151L9.2 BAK1P1 COQ2 MAPDA CCDC181 RP11-64C12.9 ARHGAP28 RP11-118H4.3 OR4K5 HMGB3P26 SHE RBM45 SEPTIN3 GOLGA2P11 ST3GAL3 PLEKHA1 SNRPGP5 CNTNAP2 RP11-338L22.3 POTEG PCDH10 PAK5 SHC2 ZNF736P3Y USP17L24
